Organism: Xenopus tropicalis
Source: Gene Ontology annotations
Aspect: molecular function
Evidence codes: IEA electronic annotation

Genes annotated directly (1):
- fhit (fragile histidine triad): enables, IEA

GO term: adenylylsulfatase activity
Catalysis of the reaction: 5'-adenylyl sulfate + H2O = AMP + 2 H+ + sulfate.
Identifier: GO:0047627
Synonyms: adenylylsulphatase activity
Parent terms: is a hydrolase activity, acting on acid anhydrides, in sulfonyl-containing anhydrides
